Organism: Candida parapsilosis CDC317
Source: Gene Ontology annotations
Aspect: biological process
Evidence codes: IEA electronic annotation

Genes annotated directly (2):
- MCD1 (kleisin alpha): acts upstream of or within, IEA
- SMC1 (cohesin subunit): acts upstream of or within, IEA

Further genes annotated to more specific terms (8):
BUB1, CDC5, CPAR2_212580, MPS1, PPH21, RAD32, SNF2, TPD3

GO term: sister chromatid cohesion
The cell cycle process in which the sister chromatids of a replicated chromosome become tethered to each other.
Identifier: GO:0007062
Synonyms: cohesion-mediated DNA tethering
Parent terms: is a cell cycle process; is a chromosome organization
Child terms with annotated genes: mitotic sister chromatid cohesion (3); maintenance of sister chromatid cohesion (5); meiotic sister chromatid cohesion (6); centromeric sister chromatid cohesion (5)
